external auditory meatus
Mus musculus, Alliance of Genome Resources curated wild-type expression

Identifier: EMAPA:17588
Parent terms: part of outer ear
Aspect: anatomical structure

Genes expressed here (15):
- Msx2 (msh homeobox 2): (TS21, RNA in situ) PMID:12701100
- Epha7 (Eph receptor A7): (TS20, immunohistochemistry) PMID:10640695; (TS22, immunohistochemistry) PMID:10640695; 1 more
- Adra2a (adrenergic receptor, alpha 2a): (TS22, RNA in situ) PMID:9415717
- Rdh10 (retinol dehydrogenase 10 (all-trans)): (TS26, RNA in situ) PMID:18399539; (TS22, RNA in situ) PMID:18399539; 1 more
- Pdgfc (platelet-derived growth factor, C polypeptide): (TS20, RNA in situ) PMID:10960785
- Arid5b (AT-rich interaction domain 5B): (TS20, RNA in situ) PMID:11404092
- Slit3 (slit guidance ligand 3): (TS20, RNA in situ) PMID:10349621; (TS21, RNA in situ) PMID:10349621
- Esrra (estrogen related receptor, alpha): (TS21, RNA in situ) PMID:9256346
- Dusp7 (dual specificity phosphatase 7): (TS22, RNA in situ) PMID:18058922; (TS26, RNA in situ) PMID:18058922
- Slit2 (slit guidance ligand 2): (TS21, RNA in situ) PMID:10349621
- Tal1 (T cell acute lymphocytic leukemia 1): (TS22, immunohistochemistry) PMID:8118024
- Dusp9 (dual specificity phosphatase 9): (TS22, RNA in situ) PMID:18058922
- Zfp750 (zinc finger protein 750): (TS23, RNA in situ) PMID:21267068
- Tlx1 (T cell leukemia, homeobox 1): (TS20, knock-in reporter) PMID:7555717; (TS21, knock-in reporter) PMID:7555717; 1 more
- Tac1 (tachykinin 1): (TS22, RNA in situ) PMID:7545574
